Mindy deubiquitinases (MINDY)
Drosophila melanogaster, FlyBase gene groups

Identifier: FBgg0001396
Parent terms: subgroup of Cysteine-type deubiquitinases (CYS-DUB)

Members (2):
- CG14142 (uncharacterized protein)
- CG7332 (uncharacterized protein)
